# branchiomotor neuron axon guidance

Organism: Sus scrofa
Source: Gene Ontology annotations
Aspect: biological process
Evidence codes: IEA electronic annotation

The process in which a branchiomotor neuron growth cone is directed to a specific target site. Branchiomotor neurons are located in the hindbrain and innervate branchial arch-derived muscles that control jaw movements, facial expression, the larynx, and the pharynx.

Genes annotated directly: involved in, IEA (4):
- NRP1 (neuropilin 1)
- PLXNA3 (plexin A3)
- PLXNA4 (plexin A4)
- SEMA3F (semaphorin 3F)

Identifier: GO:0021785
Synonyms: BMN axon guidance; branchial motor axon guidance; special visceral motor neuron axon guidance
Parent terms: is a motor neuron axon guidance
